# Chromosome 2 trisomy 2q

Organism: Homo sapiens
Source: Enrichr library Rare Diseases AutoRIF ARCHS4 Predictions
Set type: genes associated with a disease
Resource: https://amp.pharm.mssm.edu/geneshot/

Genes (200):
SLC4A10 XDH C10orf120 SPATA3 TNP1 PRM3 RP11-613H2.1 RP11-566K19.5 PAFAH1B2 MTPAP PRM2 CCDC136 CTA-246H3.8 AMOT TIAM2 ZNF286A TSPYL1 PRM1 TMEM31 R3HDM1 SYT14 PRR30 OR7E156P SYT16 CSRNP3
RNF148 CSN3 MNX1 DLG2 PAK3 RP11-578F21.4 FRRS1L TP53BP1 RP11-798K23.3 RP11-1379J22.7 MYT1L GOLGA6L10 STRN3 UBQLN3 CALM2 SPANXN5 G6PC2 H1-7 HOXD9 ENAH RNF151 RP11-382A20.3 HMGB4 CUX2 RNFT2
SOSTDC1 NSUN4 TMCO5B GARIN1B RP11-974F13.5 BTN1A1 UBE2V2 FAM153B IRS4 CHRDL2 MAPK10 MACROH2A2 BPIFA3 SUMO2 GARIN6 SRP9 AC000095.12 LRRC7 PNMA2 TMEM41B GOLGA6L3P ODF1 KCNV1 SPZ1 CCDC54
TBC1D28 HACD3 AC009336.19 ZNF345 ALG9 ZNF711 SPATA31F2P GTSF1L BEX3 TET1 CSN2 MYH10 GARIN3 RP11-244K5.6 ADAM22 RP11-124L9.2 LSM12 SPATA31E1 CBR4 TSSK6 GABRB3 DNAJC24 SHISAL2B C17orf75 RP11-404K5.2
ENTPD3 PRDX3 TUB CAPZA3 LALBA SNRPN SCOC CTB-134H23.2 KATNBL1 FOXC1 YWHAE RP6-24A23.6 SKP1 LINC02210 SLC6A10P C3orf22 MEIOC DNAJC18 GTF2IP20 TBATA C20orf141 GARIN5B BEX2 HOXD11 ABI2
ABCC8 AKNAD1 CSN1S2AP SRRM5 EVX1 ZNF519 MDH1 MRPL42 RCN2 RP11-360D2.1 WASF1 MPP2 ANK2 CHD7 KIF21A TBC1D24 TMEM191C LDHB MORF4L1 BAG4 CXADR ZNF483 POU3F2 ACTL7B PTPRD
CABS1 MCF2L2 TMEM108 PFKFB2 HPCA PCSK4 FAXC SMAD9 C20orf173 ADCYAP1 OR2H1 TEX44 NRARP GOLGA6L7 RP11-104H15.12 RP11-114H24.2 C10orf62 LELP1 AC130709.1 CIBAR1 UNC5D FAM187B CFAP144P1 PNMA8A NPIPB4
PSMB5 PRNT GOLGA6L22 GOLGA6L2 TEX55 TXNDC2 KLHL23 PGAP1 CDC42BPA SPATA31F1 CSN1S1 MPPED1 RP11-457D20.2 KIF2B DNAJB7 GSG1 DNAJB8 BMPR1A PPP1R2C RP11-1023L17.2 CENPV PCLO EIF4E SMCP SCG3
